Organism: Macaca mulatta
Source: Gene Ontology annotations
Aspect: biological process
Evidence codes: IEA electronic annotation

Genes annotated directly (2):
- CORO1B (coronin 1B): involved in, IEA
- RAB13 (RAB13, member RAS oncogene family): involved in, IEA

GO term: protein localization to cell leading edge
A process in which a protein is transported to, or maintained in, a location within a cell leading edge.
Identifier: GO:1902463
Synonyms: protein localisation in cell leading edge; protein localisation to cell leading edge; protein localization in cell leading edge
Parent terms: is a intracellular protein localization
